Pathway: Vinorelbine Action Pathway
Species: Rattus norvegicus
Database: SMPDB, Enrichment Map gene sets
Identifier: SMP0000439
Note: members projected from human orthologs

Genes (7):
Tp53, Abcc1, Abcc10, Cdkn1a, Abcb1a, Ralbp1, Abcc3
